Organism: Rattus norvegicus
Source: miRDB v6.0
Method: targets predicted by MirTarget, scored from 50 to 100; a score above 80 is most likely real

Predicted targets, score 80 to 90 (25):
Tram1, Cep55, Prx, Il6st, F3, Adi1, Cxxc5, Rfk, Cyp2c22, Ret, Nkiras1, Gpr6, Rab29, Ubl3, Taf1b, Ptgr3, Kpna2, Clock, Cfl2, Cd164, Prrg1, Ect2, Cradd, Med28, Rps6ka3

Predicted targets, score 90 to 100 (16):
Adamtsl3, Bcl11b, Brap, Cryba1, Gas2, Gpr158, Hectd2, Ipo7, Mbd2, Qser1, Tiam1, Tle4, Usp46, Zc3h7a, Zfp35, Zfyve16

Transcript models since retired from RefSeq, score 80 or more (1):
- NM_139263

microRNA: rno-miR-295-3p
